ZNF331 (zinc finger protein 331)
Homo sapiens, DoRothEA, low-confidence levels D and E

Confidence scale: A (highest, curated) to E (lowest, predicted from motifs or co-expression)

Confidence E, positive mode of regulation (527):
ABCC3, ABHD14B, ABLIM1, ABR, ACE, ACOT7, ACTN1, ADAMTS1, ADAMTS4, ADAMTS7, ADCK5, ADGRB2, ADGRG7, ADO, AKAP12, AKNA, AMD1, AMMECR1L, ANKRD37, ANKS6, ANO3, ANXA11, APBB1, APOLD1, AQP5,
ARHGAP33, ARHGAP45, ARHGEF10L, ARHGEF39, ARHGEF7, ARID5A, ARID5B, ARL5B, ARPC1A, ARSG, ASPSCR1, ATAD2, ATF3, ATP13A2, ATP1B3, ATP2B2, ATXN7, AVPI1, B3GAT1, BCL3, BCR, BHLHE40, BMAL2, BMP7, BRF2,
BRME1, BRMS1, BRSK2, BSG, C1QL1, C1QTNF12, C20orf141, C20orf204, C5AR2, C5orf63, C9orf72, CAMK2B, CAMSAP3, CANT1, CAPN15, CASP9, CASQ2, CBARP, CBLIF, CCDC12, CCNH, CCNL1, CD164L2, CD300LD, CDK17,
CDK5, CDKN1A, CDSN, CEBPD, CELA2B, CELF5, CELSR1, CEP250, CEP295, CFAP92, CGNL1, CGRRF1, CH25H, CHD1, CHGB, CHMP1A, CHMP1B, CHPF, CHSY1, CLDND1, CLEC4G, CLIP2, CNN1, CNNM1, CNTN4,
COL6A2, COLGALT1, CPEB2, CPT1C, CPTP, CPXM2, CPZ, CREM, CRIP2, CRY2, CRYBB1, CSK, CSMD1, CSNK1E, CSRNP1, CSTF3, CTDSP2, CTH, CTSE, CXCR1, CYB561, CYB5R3, CYCS, CYP2E1, CYP4F12,
DCUN1D3, DDAH2, DDX27, DECR1, DEFB126, DGKG, DHX58, DHX9, DIP2A, DKK3, DLGAP1, DMPK, DNAJC27, DOLK, DPP7, DTX2, DUSP2, DUSP5, DUSP8, DUSP9, ECD, EEF1AKMT3, EGFL7, EHBP1, EIF1,
EIF4A1, EIF4A3, EIF4E3, EMD, ENHO, EOLA1, EPHB6, ERF, ERRFI1, ETV5, FAM131A, FAM156A, FAM228B, FAM241A, FAM3B, FBXL15, FGGY, FLT1, FN3K, FOSL2, FOXC2, FOXF1, FOXK2, FOXN1, FXYD5,
GABARAPL1, GALNT10, GAS6, GATA2, GATA4, GCK, GEM, GEMIN4, GFY, GGT5, GINM1, GJB3, GLA, GLG1, GNAI2, GNB3, GNG13, GON4L, GPR135, GPR183, GPR27, GPRC5A, GRAMD1A, GRID1, GRIK5,
GRIN2A, GRIP2, GRK5, GRP, GRTP1, GSDMB, GTPBP6, GUK1, GULP1, GZF1, H4C8, HABP2, HAS1, HAUS4, HECTD2, HES2, HES4, HEYL, HIVEP1, HS3ST3A1, HTR7, HTT, HYAL1, HYAL3, HYCC1,
ICAM3, ID2, ID4, IFRD1, IGFBP1, IGSF1, IHH, IKBKB, IL31, IL32, IL6, ING1, INMT, INPP5A, INPPL1, INS-IGF2, IPO9, IQCH, IRF2BP2, ITGA5, ITLN2, ITPRIP, JAKMIP1, JOSD1, JUNB,
JUND, KCNA5, KCNE5, KCNIP4, KCNJ6, KDELR1, KDM5B, KDM6B, KIF1A, KIFC2, KLF13, KLHL15, KRT80, LARGE1, LGI4, LMNA, LMOD3, LPAR5, LRRC73, LY9, LYPD6, MAFF, MANEAL, MAP3K10, MAPK12,
MATCAP1, MEF2D, METRNL, METTL1, METTL24, MFSD6, MGAT4B, MMP9, MOB2, MOGAT2, MPRIP, MRPS18B, MXD1, MYOCD, N4BP2L1, NADK, NALF1, NAP1L5, NCAPH2, NDEL1, NDRG4, NDUFS2, NECAP1, NF1, NFATC3,
NFIL3, NFKBID, NHS, NOL4L, NR4A1, NR4A2, NR4A3, NRBP2, NRDE2, NTAQ1, NTM, OLFM1, OLR1, OPCML, OXER1, PABPC1L2A, PABPC1L2B, PACS1, PAGE5, PANK1, PARD6B, PARS2, PCDHGB3, PCIF1, PDE11A,
PDE4B, PDE4C, PDE4D, PDK1, PDXK, PER1, PFKFB2, PGF, PGRMC2, PHACTR3, PHF1, PHF10, PHTF2, PI4K2B, PIGA, PIK3R2, PIK3R5, PLCB2, PLCB3, PLD3, PLEC, PLEKHG2, PLEKHG4, PLEKHG5, PLXNB3,
POFUT2, PPP1R37, PRAC1, PRAC2, PRMT9, PRR15L, PSTPIP1, PTF1A, PTGS2, PTPN14, RAB15, RAB20, RAB2A, RAB3A, RAB5IF, RASD1, RASSF6, RBFOX2, RBKS, RBM38, RCE1, REL, RGL1, RGS2, RGS3,
RLF, RNF122, RNF152, RNF19B, RNF31, ROBO4, RPTN, RUSC2, SAA1, SALL3, SAMD11, SARM1, SBF1, SELENOS, SETD2, SF3B6, SH2D6, SH3GL3, SHF, SHISA4, SIK1, SLC12A4, SLC13A3, SLC17A9, SLC19A2,
SLC22A12, SLC24A4, SLC26A9, SLC2A3, SLC34A3, SLC35B2, SLC39A4, SLC47A2, SLC5A5, SLC6A2, SLC7A3, SLCO5A1, SLURP1, SMARCD2, SMIM17, SMIM29, SMTN, SMURF1, SNAP91, SNRK, SNX14, SPAG9, SPATA13, SPATA31E1, SPATA33,
SPATS1, SPECC1, SPI1, SPMIP6, SQSTM1, SRGAP2B, STK32A, STK40, STX1B, TACO1, TAF8, TBC1D22A, TBC1D9B, TCAF2, TCEANC, TECR, TEKT4, TEPSIN, TF, TFDP1, TGFB1I1, THSD7B, TIMM13, TIMM21, TIMM8B,
TIPARP, TIRAP, TJP3, TLE2, TLX2, TLX3, TMEM185B, TMEM198, TMEM239, TMEM259, TMEM37, TMEM64, TMEM92, TMEM94, TNFSF9, TNK2, TNNC1, TNP1, TNRC6C, TOB1, TPPP3, TRAPPC10, TRAPPC6A, TRARG1, TRIM14,
TRIM29, TRNAU1AP, TSC22D1, TSPAN10, TSPAN5, TSPEAR, TSPY1, TSPY3, TSPYL2, TTC39A, TTLL1, TTLL5, TTYH1, TTYH3, TUBAL3, TUBB, TXLNG, TXNRD2, UAP1, UBQLN3, UNC5CL, USF2, USP11, USP2, USP25,
USP36, VEZF1, VGF, VSX2, WASF3, WDR90, WDSUB1, WIPF1, WSCD2, WT1, YPEL2, ZBTB21, ZCCHC24, ZDBF2, ZDHHC16, ZFAND5, ZFP36L1, ZFTRAF1, ZFYVE28, ZNF10, ZNF141, ZNF394, ZNF426, ZNF548, ZNF556,
ZNF583, ZNF83
